Benign recurrent intrahepatic cholestasis
Homo sapiens, Enrichr library DisGeNET

Set type: genes associated with a disease
Resource: https://www.disgenet.org

Genes (9):
- LOC102724197 (inactive glutathione hydrolase 2)
- GGTLC5P (gamma-glutamyltransferase light chain 5 pseudogene)
- GGT2P (gamma-glutamyltransferase 2, pseudogene)
- ABCB11 (ATP binding cassette subfamily B member 11)
- GGT1 (gamma-glutamyltransferase 1)
- GGTLC4P (gamma-glutamyltransferase light chain 4 pseudogene)
- ATP8B1 (ATPase phospholipid transporting 8B1)
- GGTLC3 (gamma-glutamyltransferase light chain family member 3)
- GGTLC1 (gamma-glutamyltransferase light chain 1)
